Organism: Mus musculus
Source: Enrichr library Azimuth 2023
Set type: marker genes of a cell type
Resource: https://azimuth.hubmapconsortium.org/

Genes (9):
Rxfp1 Galntl6 Sorcs1 Cxcl14 Ndst4 Nrg1 Npas3 Lamp5 Nr2f2

Gene list: Mouse Motor Cortex-cross-species cluster-Lamp5+ GABAergic Neuron 5
